nuclear type mitochondrial complex I deficiency 27
Danio rerio, Alliance of Genome Resources disease annotations

A nuclear type mitochondrial complex I deficiency that has material basis in homozygous or compound heterozygous mutation in the MTFMT gene on chromosome 15q22.31.

Identifier: DOID:0112090
Synonyms: MC1DN27
Parent terms: is a autosomal recessive disease; is a nuclear type mitochondrial complex I deficiency
Evidence codes: IEA electronic annotation

Associated genes (1):
- mtfmt (mitochondrial methionyl-tRNA formyltransferase): implicated via orthology, IEA based on MTFMT (Hsa)
